Organism: Homo sapiens
Source: miEAA, GO Annotations indirect mature

microRNAs (23):
- hsa-miR-101-3p
- hsa-miR-128-3p
- hsa-miR-1290
- hsa-miR-216a-3p
- hsa-miR-27a-3p
- hsa-miR-27b-3p
- hsa-miR-3163
- hsa-miR-3167
- hsa-miR-335-5p
- hsa-miR-33a-3p
- hsa-miR-340-5p
- hsa-miR-3662
- hsa-miR-3667-5p
- hsa-miR-3681-3p
- hsa-miR-379-3p
- hsa-miR-380-3p
- hsa-miR-411-3p
- hsa-miR-4307
- hsa-miR-4495
- hsa-miR-5004-3p
- hsa-miR-513a-5p
- hsa-miR-876-5p
- hsa-miR-98-5p

microRNA set: endothelial cell activation involved in immune response (GO:0002264)
